GO term: positive regulation of transforming growth factor beta1 production
Species: Homo sapiens
Database: Gene Ontology annotations
Description: Any process that activates or increases the frequency, rate, or extent of production of transforming growth factor-beta1.
Identifier: GO:0032914
Synonyms: positive regulation of TGF-B1 production; positive regulation of TGFB1 production; up regulation of transforming growth factor-beta1 production; up-regulation of transforming growth factor-beta1 production; upregulation of transforming growth factor-beta1 production
Parent terms: is a regulation of transforming growth factor beta1 production; is a positive regulation of transforming growth factor beta production
Regulates: positively regulates transforming growth factor beta1 production
Aspect: biological process
Evidence codes: IDA direct assay; IEA electronic annotation; ISS sequence or structural similarity

Genes annotated directly (4):
- ATP6AP2 (ATPase H+ transporting accessory protein 2): involved in, IDA PMID:16374430
- LUM (lumican): involved in, IEA
- SERPINB7 (serpin family B member 7): involved in, IEA
- THBS1 (thrombospondin 1): involved in, ISS
